Organism: Caenorhabditis elegans
Source: Gene Ontology annotations
Aspect: molecular function
Evidence codes: IBA biological aspect of ancestor; IEA electronic annotation; ISS sequence or structural similarity

Genes annotated directly (1):
- sphk-1: enables, IEA; ISS; IBA

GO term: sphingosine kinase activity
Catalysis of the reaction: a sphingoid base + ATP = a sphingoid 1-phosphate + ADP + H+.
Identifier: GO:0008481
Parent terms: is a lipid kinase activity; is a phosphotransferase activity, alcohol group as acceptor
